GO0034399 nuclear periphery
Mus musculus, miEAA, miRWalk GO mature

microRNAs (7):
mmu-miR-135b-5p, mmu-miR-136-5p, mmu-miR-17-5p, mmu-miR-26a-5p, mmu-miR-362-5p, mmu-miR-7b-5p, mmu-miR-9-5p
